Organism: Homo sapiens
Source: Probes & Drugs

Targets (4):
- HCRTR1 (hypocretin receptor 1): cellular pActivity 5.62
- LMNA (lamin A/C): biochemical pActivity 5.15
- MAPT (microtubule associated protein tau): biochemical pActivity 5.25
- SMN1 (survival of motor neuron 1, telomeric): biochemical pActivity 4.65

Compound: PD232095
